GO term: cannabinoid receptor activity
Species: Xenopus tropicalis
Database: Gene Ontology annotations
Description: Combining with a cannabinoid to initiate a change in cell activity. Cannabinoids are a class of diverse chemical compounds that include the endocannabinoids and the phytocannabinoids.
Identifier: GO:0004949
Synonyms: cannaboid receptor
Parent terms: is a G protein-coupled receptor activity
Aspect: molecular function
Evidence codes: IBA biological aspect of ancestor; IEA electronic annotation

Genes annotated directly (2):
- cnr1 (cannabinoid receptor 1 (brain)): enables, IEA
- cnr2 (cannabinoid receptor 2): enables, IEA; IBA
